# FADH2 binding

Organism: Escherichia coli K-12
Source: Gene Ontology annotations
Aspect: molecular function
Evidence codes: IPI physical interaction

Binding to the reduced form, FADH2, of flavin-adenine dinucleotide, the coenzyme or the prosthetic group of various flavoprotein oxidoreductase enzymes.

Complexes and other annotated entities (1):
- sufBCD complex: enables, IPI PMID:20857974

Identifier: GO:0071950
Synonyms: reduced flavin adenine dinucleotide binding; reduced flavine-adenine dinucleotide binding
Parent terms: is a flavin adenine dinucleotide binding
